# Alexander disease

Organism: Mus musculus
Source: Alliance of Genome Resources disease annotations
Evidence codes: IEA electronic annotation; TAS traceable author statement

A leukodystrophy that is characterized by the destruction of white matter and the formation of Rosenthal fibers consisting of abnormal clumps of protein that accumulate in astrocytes.

Associated genes (1):
- Gfap (glial fibrillary acidic protein): implicated, TAS (Gfap<tm2Mes>) PMID:17065456; TAS (Gfap<tm3Mes>) PMID:17065456 | implicated via orthology, IEA based on GFAP (Hsa)

Identifier: DOID:4252
Synonyms: Alexander's disease; Alexanders disease; Alexanders Leukodystrophy; ALXDRD; Demyelinogenic Leukodystrophy; dysmyelinogenic leukodystrophy
Parent terms: is a autosomal dominant disease; is a leukodystrophy; is a Nervous System Heredodegenerative Disorders
